RUNX3 (part 2 of 4)
Homo sapiens, Harmonizome dataset ENCODE Transcription Factor Targets

runt-related transcription factor 3. This gene encodes a member of the runt domain-containing family of transcription factors. A heterodimer of this protein and a beta subunit forms a complex that binds to the core DNA sequence 5'-PYGPYGGT-3' found in a number of enhancers and promoters, and can either activate or suppress transcription. It also interacts with other transcription factors. It functions as a tumor suppressor, and the gene is frequently deleted or transcriptionally silenced in cancer. Multiple transcript variants encoding different isoforms have been found for this gene. [provided by RefSeq, Jul 2008] (NCBI Entrez Gene Database, 864)

Link: http://www.ncbi.nlm.nih.gov/gene/864
Set type: transcription factor
Association: target gene-transcription factor associations by binding of transcription factor near transcription start site of gene
Measurement: transcription factor DNA-binding by ChIP-seq

Genes, continued:
NUDT5, SPTSSA, EIF4A3, EIF4A1, DEGS2, OCLN, SEL1L3, CFAP61, POLR3F, FCHO2, GDPGP1, MPHOSPH6, DACH1, H3C1, PHF10, KAT6B, TARS1, RFFL, SETMAR, THOC5, PCBD2, TBC1D2B, TFAP2B, MDM4, CLN5,
TESK1, PILRA, GORASP2, GPALPP1, CATSPER2P1, SNRPG, LILRP2, ARID5B, NFKB2, CABIN1, LOC100128164, HEATR5B, NUMB, RAD52, ABHD15, F2RL3, PIK3R2, FERMT2, ATG5, C20orf144, FGF7, GLT8D1, SNX18, NR1D2, ANKS6,
CFAP68, NUDT22, TEPSIN, PLK1, FANCB, MIR3688-1, MRPS2, ACTN1, ALG10B, MYPOP, GXYLT2, EIF1AX, PBDC1, BCAP29, SHISAL2A, KLHL24, LRRFIP2, CHCHD3, GCLC, DOK2, ERCC1, MIR19B1, PDXP, EP400, PSMC6,
NRON, SH3TC1, REEP4, TARDBP, FBXO32, PTCD3, CCPG1, SBNO2, CD53, ACAD9, CXorf38, LOC100272217, ATL3, RPL22L1, BPNT1, MCCC1, CCL1, FEN1, SLFNL1, RAB40C, IRF7, SPAST, LINC02210, MIR3925, PRKCE,
MAPKAPK3, KREMEN2, SLC2A9, AP2A1, LRRC1, CMA1, RNPS1, APMAP, RUVBL1, LIM2, CREB3L2, ARMC6, MRPL42, LINC00235, APAF1, TAF1C, PPIL6, FSCN1, ATRAID, ELAC2, POLR2F, EFCAB12, MTMR6, SLC39A14, PROB1,
MAU2, CAPZA1, ELMO2, SH2D2A, MC5R, SKP2, IRAG2, MBD3, CFAP52, KMT2A, KISS1R, TBC1D10B, CCDC32, EPHA4, SLC36A4, FBXW4, POU2AF3, PLXNC1, FADS3, POC5, FDX1, POMP, PLEKHM2, RPL10A, CBR4,
MRPS28, ATP5IF1, SPAG6, SPRING1, SMIM20, METTL13, DHRS11, LOC145783, NTMT1, LINC00309, PATL1, RNF141, LHFPL1, COQ10B, RPP40, C12orf76, SGK1, AGA, ADIPOR1, SRPRA, DET1, SLC66A2, SUB1, FKBP4, MTCH2,
HLTF, LYRM2, SETD5, RPS23, ITGAM, GLDC, BRWD1-AS1, RABL2B, MIR4752, PHF20L1, HCCS, SH2D3A, RAD9A, IQCF2, BMAL1, PITHD1, FUS, MIR4736, EPOP, ZNF875, CDC16, MAGI3, TFDP1, ORAI2, CHI3L2,
TAF7, PPFIBP2, RNF214, BRMS1, ATXN2L, SNORA16A, PLOD3, CSNK1G2, SHISA7, ITGA4, FANCL, RABGAP1, ERP27, SERTAD1, PKN3, ANKLE1, ADAMTS17, LIMS1, LGI4, NDUFV1, MIR1260B, MTHFD1L, FAM8A1, NFE2L1, APOM,
MIR3975, LRTOMT, FHAD1, MELK, MRTFA, CAMP, KCNN3, CCT6B, ELMOD3, ARID5A, CXADR, SRFBP1, CDC40, FLNB, IL13, ATP6V1F, DNAAF3, G3BP1, SLC29A3, IRF2BPL, ELL2, NUBP2, FGF2, SPTLC3, MTCP1,
RNF169, PMEPA1, LEF1, NACA4P, BTLA, RESF1, RP9, ALG8, PPP1R21, C1GALT1, SLC25A46, MIR614, CSF3, FLT3, TMEM131L, SLC35F2, CPZ, PLCB3, BNIP3L, KHDRBS1, FUT8, PCDHGB7, MAP2K5, RASSF4, RECQL4,
C22orf46P, PAN2, SLC10A3, SHFL, MALAT1, SDHAP1, ASTE1, MAVS, MIB1, ASTL, PMM2, MCOLN3, SUGT1P3, MIR1292, CD2AP, KATNB1, ATG101, PINX1, RSPH3, DBNL, PCDHB18P, NOX1, GATA3, LOC646903, HOXA1,
DNAJC8, HMGCR, ABHD14A, CREB3L4, AGPS, SETD7, POGLUT2, GANAB, EEPD1, CNTD1, H2BC26, SLAIN2, DUSP18, ANKRD26, MBD5, CLINT1, HMGXB4, COL6A4P1, CHTF8, KLHL22, FBXO10, FMNL1, MIR1226, FBXO43, H1-2,
FOXA3, FLOT2, ATPSCKMT, SPPL3, NSFL1C, PCMTD1, GSTO2, SNX14, RPPH1, PHYKPL, EME1, RGS9BP, JAKMIP1, NOA1, GPX4, DNAJC14, MIR1286, C8orf44-SGK3, HMBS, HPS5, METTL6, SNORA68, MIR4505, CD151, KLHDC7B,
POLDIP3, BLNK, FXYD1, EPC1, CEP78, STRIP1, MIR4773-2, GSDMD, CHMP2B, DCTPP1, MIA3, LMO1, GTF2H1, LOC100506746, CENPM, LRRCC1, FGF8, NIPA2, TCEANC, TBCCD1, ELL3, NPR1, LOC100270804, LOC100128398, METTL16,
EPHA2, SERPINF1, GPR84, GLB1L, SYS1, MARCKSL1, LOC100133315, RDX, PAQR4, NXT1, PGP, DUSP7, GSS, SNX8, POU5F2, NUDCD1, MIER1, C19orf53, CASP6, CCNF, MCM10, SDHAF4, H3C4, SLC16A10, SNAR-G2,
GPR21, KCNK17, SLC25A6, SIX3, DDOST, HSD17B3, EFTUD2, COPA, CDK5, THG1L, PWP2, FZD4, RASSF5, RPRD1A, NUDT2, PSMB3, SP4, CD9, CDKN2A-AS1, RMDN3, COMMD5, GRK5, ANAPC1, THBS3, GON4L,
FLJ44635, CLGN, MTFP1, ADRA2B, IRF9, GALNS, HARS1, CYBRD1, INTS3, LANCL2, RALGAPB, SFTPB, THOC6, TDRD7, AJM1, PIM1, RBM42, CUEDC2, MRPL32, SELPLG, CDC42BPG, CCDC148, SLC27A1, CCDC126, ABTB2,
NECAB3, ARRDC2, RGS10, SUSD1, PLXNB1, CSKMT, SLC8A3, SYNJ2, PRELID3B, SLC67A1-AS, STXBP4, BLMH, CLPX, AKR1B15, SH2D4B, GPR19, OMA1, MMS19, SNAPC5, MIR188, MRPS22, SYNRG, C22orf15, CABLES2, PAQR8,
SPSB2, EP300, CYP2R1, PCNP, TGIF2, NMT1, DRC9, PACSIN3, DIP2B, HCK, KIF23, HSPD1, LOC100506844, EVI2B, NRM, ALDH4A1, CD164, ACVR2B, TAMM41, POLR3GL, ARSB, INO80, PPP1R37, STAB2, SDHB,
FAAP24, C12orf43, CCT5, TGFB2, MIR4462, NPHP4, PIP5K1C, CLIP2, OSM, SGO1, MTIF3, PRRC1, GRPEL1, RPF2, ENPP2, TAF11, PUF60, MGME1, IFI6, FLNA, SLC71A2, MIR548K, MIR4280, DNMT3L, TCF7,
LHB, SNAI3, HINFP, SERP1, KDM6B, IFI35, LOC440700, PRPH, RAPGEF3, DRG1, RTTN, DYM, PDHB, C6orf62, SNORD35A, SLC35A3, AIP, NAA20, KLC4, IQCK, STX10, MOGAT2, GPRC5A, RUFY3, BICD2,
GDI2, NVL, S100A3, CYP4F3, EFNB1, FER1L4, ENTREP3, HELB, CD48, GJB2, SYT12, PAXBP1, RAB24, METTL14, ESRRA, RAB31, SLC9C2, HDAC6, AP3S2, BRAP, VPS26C, MRPS15, RILP, BLZF1, AEBP2,
PEX26, MRPL47, EHD3, ELOC, MIR1207, MRPS27, C4BPB, PCNT, SMIM13, POR, RIPK1, INTS15, PCSK7, PDE5A, FBRSL1, HECW2, NDUFS4, ASGR2, ACTN3, DDIT3, GTF2H5, DRAM1, OGA, RAI14, CDKAL1,
H2BC14, NEU3, STARD3, OR4F6, MIR3679, CDCA4, SLC1A3, PPY, DDB2, RAD1, MCF2L, LOC100506083, PEX5L, AVL9, OSR2, CPEB4, GORASP1, NDUFA10, SLC25A16, GIT2, HSD11B1L, SCIMP, CEP135, IL12RB1, PSAT1,
QTMAN, ESYT2, NAA15, B3GAT3, ATG4B, LOC100130987, NDUFA3, MAN2C1, ARK2N, BLOC1S5, NAXD, CAAP1, BCL2L11, CXCL12, HDAC7, CCL4, GUCD1, RNF126, PHF21A, LTAP1, RIPK3, PRKACA, ISY1, FAM174A, CDK5RAP3,
GARIN5A, H2AC4, DOLK, AP1S1, NCAPH, PRIMPOL, MTMR12, NFX1, MED14, SNX24, FUBP1, HDAC1, DNAAF8, HVCN1, GSR, NUDT16L2P, PIAS1, CCDC7, C5AR1, ERC1, EHD1, CCT4, MIA, MIR3926-2, LOC283922,
HSPE1, TMT1A, DDX11, MRPL14, PLAA, MIR628, RNU11, ARHGEF17, PPP1R12A, NBPF10, ITCH, BCKDHA, MIR10A, HMGCS1, DANCR, ALDH16A1, JADE1, KLHDC2, GPRC5C, ETFRF1, L1CAM, GATC, SUN1, RRS1, TBC1D32,
DBT, GTF3C2, FBXL17, RPLP2, MIR4492, ACVR2A, ERBIN, ATP1B3, LRIG1, OGFOD3, ANO9, EVA1B, RABGEF1, MIR4638, SCN8A, CLCC1, ENGASE, RAD51AP2, DOP1A, FKBP2, MLLT3, BCL2, NFYB, RXFP4, PGPEP1,
PLA2G6, SEC22B, MRPL23, MIB2, CPSF6, BBS9, ARHGAP4, RPS13, SNORA11B, BCL10, NXN, ABI2, NPFF, ADCY4, DPY19L2P2, NSL1, SUMF2, FLJ42351, MIR301A, AP1G2, MAPRE2, MIR4453HG, GSTA4, LRR1, MRRF,
MAEA, PXDC1, SIDT2, PRDX6, CCDC39, SENP3-EIF4A1, TAB2, PNPLA8, PABPC1L, ABCE1, HILPDA, MAGT1, C22orf23, CYRIB, MIR4278, KYNU, RBM39, SHROOM1, NEAT1, METTL9, SRXN1, RBX1, HLA-DRB5, PRADC1, LLPH,
MIR3188, C7orf57, PIN1, PNMA1, PDCD6IP, PPIL3, BLOC1S1-RDH5, SSR3, FAM229B, MED23, ATP5F1C, PJVK, QSOX2, RERG, MSGN1, INHBC, OSBP, DPH3, RNF111, GLCCI1, C4orf46, RHEBL1, MCPH1, CENPC, SMIM45,
LDLR, RHOC, PAK4, COCH, RRM2B, COL4A4, CMTM2, CNOT6L, BHLHE41, KRTCAP2, THAP7, SLC35G6, MTREX, PDZD9, ACSS1, LRCH1, LRRC8A, PIK3R3, EIF2B2, PPP3CB, HOMER1, AGAP3, GOT2, NHLRC4, DAD1,
MCIDAS, CWF19L1, PRR19, CCDC184, SARS2, CCR7, PDCD1, BSN, PRCD, MAP2K1, KMT2D, SLC39A11, SMIM14, ORMDL3, IFT88, CALCA, SARNP, OSBPL11, SPG11, RP2, MIR3649, SNORD58C, JAK1, SLCO4A1, ALOXE3,
STXBP2, SPEN-AS1, PPP6C, IL4I1, STK32C, POLE3, LRRC3C, MX2, CNOT7, HMGN2, LAPTM4B, ADAT3, MEST, MIR20A, EXD3, RTF2, PBX2, SP100, MIR3656, TBC1D22B, GMFB, CMC2, MIR19A, PUM3, FITM1,
HOOK3, MKI67, SLX9, JTB, LYPLA2, CDK2AP2, ARL14EP, FBXL4, EMID1, LMBR1, COPG2, RBM17, PPM1A, SDHAF1, SNUPN, NOS3, PNPLA7, SLC22A15, OAS1, NUDT13, SLC9A9, SLC39A13, LARGE1, HPD, NADK2,
NLRX1, SMG9, EID2, HSD17B11, CHAMP1, RABGGTB, PAM16, ARHGAP18, POLM, GALK2, MIR1915HG, MIR4437, STRADB, LDHAL6B, TCAF1, NEXMIF, PPP1R7, IFT74, RBM38, BBS4, PARS2, ARFGEF1, APOL6, LOC100288637, PRMT1,
PIP4K2A, CD40, SPNS1, DDX42, MIR4488, RFC4, EGOT, ANKHD1, RFT1, SLU7, KDM6A, ENOX2, SLC25A29, EI24, JAG1, SLC46A1, SYT1, FHIT, RLIG1, DGCR6, PSME4, RPGRIP1L, ELF1, SLC8B1, NCOA4,
MLEC, C2orf68, CAMKK1, PLEKHN1, MYCBP, RPS19, HECTD2, DHRS13, MIR4420, CLSTN1, MYL6, RNU12, SPRTN, KNSTRN, PHOSPHO1, SEC61A2, NDRG3, SNORA8, RNF43, LOC100132352, PRTFDC1, PPP1R17, SRGAP3, ESRP2, MIR3180-5,
CDC42EP4, PMPCB, MIR1343, RELB, SOX15, IL17RC, CCNE1, RPS3, RNF32-DT, SFRP4, SLC25A19, MIR718, LOC400958, DYNC2H1, BLM, PRXL2B, FOXH1, SMC5, RHBDF2, SNORD80, STS, OCSTAMP, SMAP2, CALHM1, MIR27A,
OCIAD1, MAL, MRPS5, SLFN12L, NT5DC1, RGMB, HES4, ERCC6L, NT5E, LIMD1, RPS6KL1, CFDP1, IARS1, IKZF5, FAM219B, SNORA33, COX7A2L, SNHG7, CFLAR-AS1, PEF1, POLA1, NPR2, CCR4, SAAL1, COMMD7,
HDHD2, LMTK3, RPL7, SLC20A2, RPS29, NUDT6, EML4, EHHADH, ST3GAL4, PDIA4, LOC283194, PRSS27, GLIPR2, H1-5, IQCE, RHBDD2, ABCB8, NUCB2, EIF4A2, KDM3A, PDIA5, APOL1, MAPDA, MKLN1, LOC100506801,
LYRM1, ACSF2, GYG1, MED27, PCBP1, LOC100506469, DGKQ, PNPLA2, SFXN4, PELI1, CPNE2, GPSM2, SUMO2, LOC100499194, METTL4, CDKN1B, HTRA4, CBLN3, CKAP2, BUD13, ATP5PB, KIAA0825, COLGALT1, MIR195, FETUB,
C8orf76, NADK, AKAP8, MIR4523, BPI, GPR108, RPP38, ANKRD46, FTCDNL1, LTN1, CDKL2, ACSL3, PEX39, SPINT2, GIMAP1-GIMAP5, MON1A, CCDC85B, C8G, NLRP1, C20orf203, MARCHF3, IGSF3, TBC1D2, MIR548AD, C2orf15,
CEP162, HBS1L, COPS6, LY75-CD302, MRPS14, GDAP1, MIR26A1, RSRP1, RETSAT, SLC12A9, DDX19A, ADGRE3, LMAN2, GPRASP3, PHF19, SREBF1, NARS2, BET1L, CHORDC1, CLCN7, HIPK1, NFKBID, PDP2, AATF, AP3D1,
NYX, SEPTIN7P9, LRRC3, LOC554223, DHX34, RPS6KA1, KDM2A, MADD, THAP9, CHKB-CPT1B, GLI1, GZF1, ARB2A, COG7, CRADD, RUFY2, SSNA1, NIPAL2, EMC8, OTUB1, ISCA2, STRN, KDM5C, MAD2L1BP, NME6,
DRC10, BTG2, ALDOA, TCTN2, NKAPD1, IRF4, COX14, SLMO2-ATP5E, MTFR2, MIR4715, TEX14, ATP12A, AKIRIN1, MAGED2, MED4, RNF224, PTCD2, MCUB, SIGMAR1, LY75, BCL7C, DDX55, ELP6, PRKAG1, RAP2A,
PKD2, SYPL1, SNORA50C, NHEJ1, NPHP3-ACAD11, MNAT1, CYP51A1, MIR3610, SACK1E, CHEK1, H4C2, MTNAP1, SLC25A10, TASOR, MRPL16, PPIL4, STARD4, SRC, QRSL1, RWDD4, SHOC1, PPP1CA, MIR642B, NFXL1, CNIH1,
PEX11B, LNX2, GRHPR, PAN3-AS1, SNHG20, DCAF4, PCID2, ERVK13-1, RNF121, MDGA1, TCHP, ADGRF3, PHKB, MRPL19, ANKRD13C-DT, S100A6, EIF3G, LOC643770, CDH15, EXOC3-AS1, NOL9, DHX35, NT5C1A, MIRLET7A1, ARID1A,
PUS7L, PNPO, CBX1, C2orf76, E2F7, CLIC6, GUSB, PEX13, EXOSC3, BBIP1, HADHB, MEX3A, RABAC1, OCRL, RPAIN, MSRB2, EID2B, MSI2, KLF9, IL17RB, HNRNPDL, CHDH, BSG, CALU, PIGX,
SYT17, CLEC16A, PIP4K2C, CCDC78, GPER1, GOPC, RBBP6, PMCH, HPS1, PIK3CD-AS1, LMOD3, GIT1, SLCO5A1, LIMD2, HEMK1, APOA1, PIEZO1, HDAC8, DKKL1, FURIN, SNORD101, CSNK1G1, B3GALT4, MIR497HG, MIR139,
FAM234A, H1-10-AS1, FRMPD2, SAMHD1, NDUFV2, MBTPS1, RAPGEFL1, SERPINH1, LOC728730, PLPP1, ERMARD, MIR2861, ATG2A, DBIL5P, HTT, CYBA, BAZ1A, MTHFR, SAXO6, AKAP1, PHF2, RGL1, GIMAP2, CBR3, KCTD21,
MIR3158-1, SKAP2, NPHP3-AS1, ST7L, FOXJ2, CORO2A, COL13A1, CSTF2, ECI1, GBP3, CPNE1, NPM3, RNASEH1, RAB40B, H4C9, IKZF3, MICOS10-NBL1, ATP11B, DLX4, DNAAF5, CILK1, STOX1, SRRT, AMD1, MIR4453,
ALMS1, OCIAD2, LINC02694, SMURF2, ATP13A2, SLC7A1, BAG1, RASD1, PRDX2, NF2, MST1P2, LCT, NPEPPS, DZIP1, HEATR3, PSMB6, ATF4, KIF1B, BMP4, HBQ1, RAB30, IL19, EXO5, PRXL2A, SNORD31,
LINC01600, HSP90B1, SRMS, DLAT, CCDC171, PARVB, F2R, SRD5A3, BET1, MIR4530, AGBL3, MIR200A, APC, H2AC8, SPG7, BCAS3, PIGN, LOC644961, FERMT3, KCTD19, SCEL, KCND2, PRKDC, TCN2, PPM1N,
LRRC41, RBBP8, IRS1, KDM5B, NDFIP2, C1orf56, C20orf96, H6PD, RNF122, MRPL12, ABLIM2, ARFGAP3, HDHD5-AS1, NSMCE4A, SMAP1, SDF2L1, NIFK, NGRN, SURF6, SNORD27, MAP3K1, FAM204A, JRKL, HLA-DQA1, PJA1,
IFNA2, MTPAP, SLC6A4, SOCS7, TET2, FAN1, FBXL12, CALHM2, PA2G4P4, CHTOP, PPP1R8, C18ORF21, LRP10, CENPT, KLK10, PPP2R5C, C19orf38, RAB20, HARBI1, ATL2, PRPF38A, RNASE10, SPATA33, ACTR3C, C8orf44,
SEC11C, STUM, BLOC1S5-TXNDC5, AZIN2, AGMAT, SPOUT1, ADAP1, FANCA, LOC100130298, MIR4801, PACSIN2, SLAMF8, ENOPH1, CDKL1, HSH2D, DNM1, LAT2, FRAT1, QSOX1, INTS4, NANOS1, MINDY1, SHE, NDUFA5, HHAT,
LLGL2, OAZ2, DMAC2, RGPD8, DUSP10, DENND1B, RASA4CP, MASTL, PAICS, HACD4, LHFPL2, GORAB, TBC1D31, SEPHS1, PLK2, MAPK1, GSX2, RIDA, TAF6, RRN3P3, MTMR3, DTNB, DUSP13B, PRORP, C22orf39,
TENT4B, PNRC2, ARHGEF40, FCF1, GIGYF2, HSPA8, IQCF1, KCNAB2, CACNA1E, LARP1B, NXPH4, POP4, GPR15, IFITM1, METTL23, LUC7L2, MGA, LYSMD1, MID1IP1, GATM, SMIM8, RASGRP1, SOAT2, GADD45A, ACSL1,
DTWD2, ARMCX4, SRPK1, LINC02908, LOC220729, PRF1, H1-9P, MTHFD2L, LMAN1, COPS3, ADM5, MEF2A, ETV1, P2RY1, MIR3150A, GSKIP, CCDC74B, TADA1, SGPP2, ASL, TBC1D10C, RAD51B, AGFG1, POLL, GLRX2,
SCAF8, PPP1R2, COL26A1, C19orf48P, IQCC, FAM217B, H4C8, MGLL, POM121C, HNRNPUL2-BSCL2, SLC4A2, RLF, DYRK1B, LOC100505918, PALM3, MRPL38, BIK, CDNF, GLRX3, HCAR3, SLC10A7, SLC11A2, SLC61A1, CLASP2, LPAR1,
PKD2L2, CRYBG1, GINM1, NCR1, C7orf25, MAP3K3, C11orf65, BIRC5, BOLA3-DT, CYP7B1, CDS2, NEDD9, DDHD2, SRM, GTF2E2, TEDC2, ADAM6, ABCD2, CMSS1, POFUT3, SH3BP1, PPP1R16B, MIR4651, FLYWCH2, CTU1,
NAGPA, ATP1A1, PFN3, SOWAHD, ADARB1, SLC12A6, ST6GALNAC4, DDAH1, IQGAP1, RTCA, NRSN2, OSER1, GCAT, MRTO4, CBX3P2, GFM1, LOC440461, RC3H2, STX18, PCLAF, RHEB, ACY3, DERA, PJA2, PWWP2B,
ACIN1, ACACA, ADRB3, LHX2, CDK11B, SNORA71D, ACTR1B, IMPA2, SMARCC2, SYNPO2L, MYEOV, RHPN1-AS1, HEPH, DEAF1, ATG4C, MYO19, MIR568, ADAMTS10, MYCBPAP, PIGF, FZD7, MIR200C, FIMP1, ACYP1, FAM9C,
SEH1L, DUT, ACE, CD1C, PURB, LCLAT1, RCBTB1, CCND3, DDX50, CCDC110, DIAPH2, KATNAL1, LILRB1, SLC10A6, REX1BD, DNAJC27-AS1, IFIT5, KIF2A, ACAP1, MYO18A, MIR4757, GON7, SUCLA2, BBS7, RPL7L1,
MRS2, EFHD1, ACCS, CRLF3, AK7, HSD17B7, BRME1, ARRB2, RAB9A, SGCB, HCG4, CTDP1, ABHD13, MTMR9, HIF1AN, EXO1, CALM3, SLC16A9, NTRK1, ADORA2A, FASN, RPL32P3, ANKHD1-EIF4EBP3, LOC648987, KL,
EVL, TBC1D4, POU2F2, PHLPP1, CC2D1A, GABBR2, CETN4P, NBEA, RGS14, CCR6, CNST, RPL36, SNORD5, IL36G, RNF167, LOC642361, HEPACAM2, AUTS2, MFAP1, GNAT1, S100A4, EMC6, STAG2, LOC284837, GOLGA2,
ARAP1, GNG12, SNORD34, PLAAT2, HSBP1L1, NENF, SLC35B4, SLC16A13, LYPD6B, SNORD126, MYO9A, RPL29, RPL5, RNF19A, C1orf53, BAG5, H3C12, IFIH1, SORL1, FMC1, KRTAP2-1, SAA2-SAA4, RAD51C, DENND1C, NDUFAF5,
SERBP1, LINS1, COX7B, SP1, ANK2, MSTO2P, MIR7-3HG, MMD, PLPP5, SYT11, SLC14A1, KCNK12, ANKFY1, KLC1, AICDA, DOCK7, GUF1, RPS16, GFER, DMC1, OPN3, LETMD1, SCP2, GGT6, KCNK1,
GNG8, OR5B21, KNCN, SCARA5, RAB23, COG5, PGAM2, MRPS9, CTSW, RGS1, MUS81, PLEKHB2, EPB41L4A, PSMB10, KATNIP, PELI3, NUCLEOLIN, CYBC1, SNORA21, MIR3945, MOB1B, PRPSAP2, MED18, IGFBP4, SLC71A1,
MYO1G, CCDC33, FAM110B, PPP3CA-DT, EFCAB14, CAB39L, DNAJC7, HACL2, MOB3C, MIR4747, IL21R, ADCK2, MC1R, SLC13A2, MTERF3, LOC339874, HES6, PRKACB, NUGGC, KCTD6, SMTN, ARL2, GPATCH2L, PRDM4, CDK4,
LOC389247, C1orf216, ING5, CRIPT, CERS4, APOBEC3H, CD44, CMAHP, RPE, OVCA2, ANXA6, MIR3688-2, NRROS, ERBB2, CSNK1A1, MB21D2, C15orf40, DUS2, MIR4269, GRIN3B, PCGF3, CFAP298, IFITM5, SNX17, DMWD,
CCDC25, RPS3A, RBM45, TAF4, LRRC25, MCM4, PYCARD, PTPRJ, GMPR2, MAP1LC3B, CDK3, DHX15, LEFTY2, MIR3913-1, A4GALT, MIR4479, MAST2, STK17B, IRAK1BP1, B3GNT2, ITGB2, C1orf52, SETX, PKMYT1, BIRC6,
RAB35, AQP3, EPHB2, LPAR5, MT2A, ARL15, RPS10, MIR4469, MIR941-3, IQGAP2, SEPHS2, SNORA44, TLCD3A, NUDT18, MINDY2, DKK2, SLC27A2, TFAP2A, PCDH9, PHKA2, NOXO1, OPN5, CTSS, NEDD8, PNKP,
RHEX, SUGT1, FRY, SMARCAD1, LSM12, SDE2, PTMS, CCDC51, ADAM15, UTP25, ELAVL1, CD58, GLB1, FANCC, POLR3H, CHCHD10, GMEB2, ATF5, CCRL2, MIR4658, LIN7B, ARL5B, LOC149950, KCTD5, BCL3,
MIR933, ERAP2, MED20, CHST6, FADS2, PEAK1, GLA, CYB561A3, ZNRD2, NOP9, LRGUK, SAMTOR, CCAR1, SEMA4C, LIME1, PCSK4, SRPK2, PTK6, STYXL1, SENP3, CCSAP, AJUBA, DERL3, ANTXRL, QARS,
MIR3191, PWP1, PBLD, MAP2K6, CBFB, SLC25A5, HSPBP1, HAGHL, CYREN, NIPAL1, SHQ1, SNORA48, SFXN3, OAS2, C5orf63, LRPAP1, COX7C, MRPL27, ARL11, AASDHPPT, C1orf198, CYRIA, FXN, SGSM2, HPCAL4,
KLF16, PXK, CISD3, FCAMR, NOB1, RPL7A, TARBP2, MTRES1, SSBP3, MIR4707, ATP8A1, FSIP1, MIR3662, CPT1A, ARSA, IMMP1L, AGPAT4, POLR1G, MMP15, ATP6V0B, SYTL3, NUP88, MAP3K9, AGBL5, ST6GALNAC3,
MIR3936HG, AKIP1, ENDOG, SLC31A2, AIDA, EDEM1, CGAS, MIR4767, RASA3, CIART, SLC25A22, CASP10, GATA4, GOLGB1, MR1, PSMB8, MEA1, SEC14L5, FKBP5, H2AC6, MICU3, MIR4520-2, CCDC174, IL17RE, TBCC,
MIR193B, FLJ33534, ERMP1, KRR1, SNORD105B, PRKAB1, EXOC3L1, GSTCD, ERCC6, PLAGL1, MAN2B2, GBX1, CNNM4, LOC113230, ETV3, SNORA52, H1-3, B4GALT5, CHMP6, CASP9, CARD8-AS1, PLAG1, SH3GLB2, CCDC12, MANBAL,
MED22, FOS, NBR1, ACAT2, SUSD3, SNORD45A, NR2F1, E2F6, ARHGAP5, CBLN2, DNAAF2, MNX1, MLX, BCAR1, PPA2, SNORD83A, GLIPR1, HERC2P7, GALNT18, BPHL, MYCBP2, AFG1L, RFPL1S, HAT1, PBXIP1,
AHCY, RAC3, CISH, DCLRE1A, PPM1D, BECN1, CLIP4, LSM7, SLC27A4, FAM120B, NBN, NEURL1, RFXAP, LOC286059, MIR3124, SMIM11, CCSER1, FICD, SMIM24, RNASE4, RUMY4, FAU, FLJ37035, GRB7, TEX9,
NUDT14, MYLK-AS1, SNORD53, PGBD2, DCP2, AKAP5, TLCD3B, NEUROG3, SNRPA, IFNAR2, GLRX5, SLCO4C1, FUNDC1, ACAA2, PRKAR1B, DPF3, ICAM2, SOCS1, ADRB1, MKRN1, NAE1, CSTPP1, SZRD1, ADO, PCDHA5,
INSR, SERPINB9, MORN4, FAM86C2P, H4C16, GNG10, GID4, AGPAT1, LRRC34, CRAT, ITSN2, MARF1, DEGS1, NICN1, SSH2, RAET1K, MIR3615, PTGS2, CABLES1, DR1, DCAF7, CEP41, INO80B, LOC100505622, RPS5,
RARRES2, MIR4443, DLST, LOXHD1, PPA1, CORO1C, FAM167A, APBB1IP, HENMT1, KIF7, POLQ, SPATA2L, CEBPE, POLK, PRXL2C, CASKIN1, ICMT, PLBD2, PLEKHF1, CHST12, GPAT4, GOT1, NOP53, FEM1C, ATP6AP1,
NTRK2, FAM117B, CDC42EP5, COPRS, TBC1D9B, R3HCC1L, KIF24, PML, AACS, RAB2B, SHISA8, CFAP57, SPOP, SENP7, GTSE1-DT, SRRM3, ARSL, B4GALT1, MPND, SLC15A3, CDK16, ARAP2, CCDC42, MAP1B, SYP,
SMAD7, LGALS1, NOXA1, CLEC10A, MED13, GNA12, RGPD5, MRPL10, IL15, CENPN, PPP2R2A, HSPA1L, C20orf204, GOLPH3L, AGFG2, DUS4L, PSENEN, ACTG1, RNF187, MANEAL, MIR4724, DNAAF19, NFKBIB, SACM1L, MELTF,
MAP4, C2CD4D, OTUD3, PRDX5, PLCL2, HSPA9, EIF2AK3, JDP2, ORC4, FLJ44511, EIF3A, NUBPL, BMF, LOC100506368, CYP46A1, RPS24, PICALM, SEC62, CPO, SEC24A, SLC35B1, HIPK3, EXOC6, OARD1, RCHY1,
ANKAR, LMBR1L, HSPA6, ASNS, CCR5, PPT1, SMYD2, MIR3155B, ACER2, LOC100499489, KMT2C, ASCC2, GMNN, ANKRD34A, SLC9A7P1, H2AC15, CUL7, STK3, KIAA0513, HEG1, MIR3202-2, COPG1, MIR3912, SNORD49B, SLX4,
MIR3661, NUP50, TANGO6, GPAA1, RPL23AP53, CCNG2, CTNNAL1, H2BC5, NUFIP2, BNIP2, MIR4733, CAPRIN2, IGF2BP3, QNG1, PPP4R2, FBXL18, IPO7, GDF7, RPL21P28, SPMIP4, MUC17, SFR1, LMLN, RAB6A, FHIP1A,
SNX15, SFT2D3, MFSD6, RAB11FIP2, NPAS4, CDH17, RSU1, MANBA, PCNA, NME3, TIMM29, LRP8, KCNQ5, EOLA2, FOXN2, SNORD58B, STK10, APBB2, BOP1, THAP12, HGS, COA4, LINC00494, AMDHD1, GSAP,
ATP6V1C1, MIR30E, IMPA1, POLG, CLPTM1L, HSD17B7P2, APOBEC3B, AMPD1, MYNN, PIGO, CCL5, SRP19, LOC100507373, MARVELD1, LPGAT1, ITPRIPL1, H1-10, ATP8B2, LPIN1, PSMA2, HEATR5A, KIAA0040, SFXN1, MIR3187, MAGED1,
NAP1L5, FCGRT, CTNNBL1, GNA11, SNX29, THEM6, GGA3, APLP2, KPNA2, ACBD7, ATP6V0C, MST1R, FAM220A, RAB11B, KLHDC3, AP1M1, FBXO46, PDCL3, IL4R, ANKRD12, FFAR2, DEXI, ARRDC1-AS1, LOC100131564, TAOK2,
EIF2AK2, COA8, MIR4522, GATD3, MGC72080, MGAT4B, TBKBP1, RHOH, TGFBR1, IL1A, GREM1, SH3BGRL, RALGPS1, RIMOC1, EVC, RFC2, S100B, DHPS, RNF168, DENND5A, FCRL5, CUL3, PHF24, RPN2, PGS1,
GDI1, RELCH, HS6ST1, SEC24B-AS1, ACTN4, CDKN2C, RPL4, PTCD1, CCDC15, MAPK1IP1L, CSNK1E, SLC4A11, SOCS4, ELP1, CNOT11, CTPS1, NUCB1, OTUD5, MIR186, MMGT1, ING3, CKS2, SDAD1, SUZ12, RFC1,
SNORD6, INTS12, LOC283731, CRTC2, PRKCH, AGK, KLHL21, ANAPC11, IMMT, AKTIP, SNX3, GPT2, TENT5A, LRFN4, ATIC, IRF2, RCN1, DHDDS, SOS1, FITM2, COLGALT2, PNISR, OSGEPL1, DEPDC1, GPR156,
DHRS3, RARA, RAB29, ISL2, SHPK, RBM3, PIERCE1, SAMD1, LRRC4, TBL1X, DGCR6L, BLVRB, MIR3909, BSN-DT, PHF23, DNTTIP2, MCTS2, GALNT6, AP2A2, HERPUD2, CFAP206, CLSTN3, PRKRIP1, SEMA4D, TCF3,
SNX33, PRKACG, AHDC1, INKA2, ASB2, POLR2H, CCNA2, PEAR1, RIPOR3, HMGXB3, LOC100505549, SMAD6, CYP27B1, KTN1, UTP4, GLYR1, MIR3154, MATN1, CYB5B, SUPT6H, ERI3, NUP210, KLC3, CNGA1, CEP20,
MIR4665, DDX52, PTPN23, MLLT11, KDSR, SACK1F, ERAP1, TIGAR, HK2, FTHL17, HACD2, LINC00336, LOC286190, PPP1R3F, NT5C2, ANP32A, DZANK1, PUS1, OASL, CD248, RRP1, C1GALT1C1, B3GNT8, SENP2, CYP2U1,
SNORD18A, LRRC42, SPAG4, EIF4E2, PAFAH2, IER2, AEN, CCDC47, SRSF6, SCN5A, HAGH, THOC2, SLC38A5, SLC37A2, DYNLL2, AZIN1, USF3, MARCKS, SACK1G, FHIP2A, SLC6A9, MIR3175, RPL23A, CYB5R4, NMUR1,
FAM227B, PPFIA3, GPN2, IDS, SNAPC3, MTRNR2L2, NFYC, SCARNA27, GMPPA, MIR3678, LOC284009, ATRN, BCAT1, GLS2, HMGN1, ARID1B, MLLT6, SMC3, MYO1E, INIP, PLCG1, RNF145, CRAMP1, RCOR3, MIR99A,
LOC100506804, FOSL1, CDK12, SPTB, HAVCR2, ARL4D, RPS2P32, FXYD3, PCNA-AS1, SCYL3, RNF8, SERINC1, FNDC3B, RBM14-RBM4, FBXL3, ANKRD49, GRWD1, RPS6KC1, SP110, SRGAP1, PGK1, HSPA4, GAA, MAP1LC3C, RABEP1,
APH1A, SELENOH, LINC00574, SDR42E1, PLCXD2, B4GALNT1, JUN, KIAA1143, DCAF17, LRRK2, SNX27, PSRC1, PIGV, FADD, RBM33, ARMCX5-GPRASP2, LOC440028, MRPL48, CYTIP, FAM215A, FAM120C, HECW1, MAN2A1, SATL1, DGKG,
RRBP1, SNORD50B, DHX40, SLC35C1, NCKIPSD, GLMN, MELTF-AS1, RAB39B, MTAP, CARMIL1, EME2, ALG12, IFI30, RASSF9, EFEMP2, CHST13, NRDE2, MYO1F, LOC100131347, STEAP1, PRRG4, FCRL6, NEURL2, CNDP2, NEIL2,
H2BC8, NECAP1, ASPN, CIB2, R3HCC1, H4C4, NPC2, B2M, DNAJA1, KCNN2, CCL22, LOC100130357, DHFR, ABHD10, APBB1, MUC1, GSTM2, SNORD1C, LINC02716, HPCAL1, CRYZ, PORCN, KCTD16, GCSAM, SNORD36A,
KIAA1191, RPRD2, DDIT4, DGLUCY, VMA22, SBDS, CIRBP, CCDC169-SOHLH2, ABAT, ATG3, CREB3, ABCA1, GRPEL2, APOC4, DERL1, MAST1, SCARNA16, SLC2A11, TEC, TCTN1, PIGL, CLN8, KANK3, GIPR, ME1,
PPP4C, SNORD17, PLD3, SAP130, NUMA1, DNAJC22, LENG9, MIR3143, SMAD4, RDH5, FTO, FLAD1, RPL23AP7, SOS2, KIZ, ABRAXAS2, MRFAP1, DOCK11, B3GALT6, CLPB, LOC646626, INPP5D, ARMC10, FAM174C, FAM90A1,
DHCR24, GABPB1-IT1, RASSF1, LOC100131691, FAM171B, LOC286437, PPP1R12B, CHRNA5, ALG14, RTN4, PGGT1B, WDCP, RAVER1, LMNA, TBC1D15, ABHD11, GNRHR2, G3BP2, GPR137C, DCK, LTO1, COL9A2, NR2C1, SWSAP1, FRRS1
